heme catabolic process (GO:0042167)
Danio rerio, FishEnrichr library GO Biological Process GeneRIF Predicted zscore

Set type: genes predicted for the term from their co-expression with genes already linked to it

Genes (80):
- nme2b.1 (NME/NM23 nucleoside diphosphate kinase 2b, tandem duplicate 1)
- leg1.1 (liver-enriched gene 1, tandem duplicate 1)
- gapdh (glyceraldehyde-3-phosphate dehydrogenase)
- igfbp1a (insulin like growth factor binding protein 1a)
- ihha (Indian hedgehog signaling molecule a)
- cd164 (CD164 molecule, sialomucin)
- igfbp2a (insulin like growth factor binding protein 2a)
- mafba (MAF bZIP transcription factor Ba)
- pgrmc1 (progesterone receptor membrane component 1)
- gpx4a (glutathione peroxidase 4a)
- hsd17b4 (hydroxysteroid 17-beta dehydrogenase 4)
- aldh7a1 (aldehyde dehydrogenase 7 family, member A1)
- dio2 (iodothyronine deiodinase 2)
- slc31a1 (solute carrier family 31 member 1)
- elovl2 (ELOVL fatty acid elongase 2)
- cyp1a (cytochrome P450, family 1, subfamily A)
- slco1d1 (solute carrier organic anion transporter family, member 1D1)
- pllp (plasmolipin)
- gfi1b (growth factor independent 1B transcriptional repressor)
- tal1 (T-cell acute lymphocytic leukemia 1)
- hbaa1 (hemoglobin, alpha adult 1)
- ar (androgen receptor)
- leg1.2 (liver-enriched gene 1, tandem duplicate 2)
- cdo1 (cysteine dioxygenase, type I)
- gamt (guanidinoacetate N-methyltransferase)
- cnpy1 (canopy FGF signaling regulator 1)
- park7 (parkinson protein 7)
- cyp3a65 (cytochrome P450, family 3, subfamily A, polypeptide 65)
- slc7a7 (solute carrier family 7 member 7)
- shbg (sex hormone-binding globulin)
- tm4sf4 (transmembrane 4 L six family member 4)
- p2rx4a (purinergic receptor P2X, ligand-gated ion channel, 4a)
- f10 (coagulation factor X)
- ak2 (adenylate kinase 2)
- slc11a2 (solute carrier family 11 member 2)
- sod1 (superoxide dismutase 1, soluble)
- esr2a (estrogen receptor 2a)
- cat (catalase)
- pitpnaa (phosphatidylinositol transfer protein, alpha a)
- foxa2 (forkhead box A2)
- aldh1l1 (aldehyde dehydrogenase 1 family, member L1)
- aqp1a.1 (aquaporin 1 (Colton blood group) a, tandem duplicate 1)
- fam53b (family with sequence similarity 53 member B)
- csf3a (colony stimulating factor 3 (granulocyte) a)
- optn (optineurin)
- rap1b (RAP1B, member of RAS oncogene family)
- slc26a2 (solute carrier family 26 member 2)
- abcc4 (ATP binding cassette subfamily C member 4 (PEL blood group))
- angptl3 (angiopoietin like 3)
- hamp (hepcidin antimicrobial peptide)
- tm4sf5 (transmembrane 4 L six family member 5)
- nr5a2 (nuclear receptor subfamily 5, group A, member 2)
- slc16a7 (solute carrier family 16 member 7)
- tfr2 (transferrin receptor 2)
- blvrb (biliverdin reductase B)
- eepd1 (endonuclease/exonuclease/phosphatase family domain containing 1)
- fgf19 (fibroblast growth factor 19)
- mthfd1b (methylenetetrahydrofolate dehydrogenase (NADP+ dependent) 1b)
- apoa4b.1 (apolipoprotein A4 b, tandem duplicate 1)
- tfa (transferrin-a)
- cisha (cytokine inducible SH2 containing protein a)
- ildr1b (immunoglobulin like domain containing receptor 1b)
- agt (angiotensinogen)
- esr2b (estrogen receptor 2b)
- igf1 (insulin like growth factor 1)
- cldn15lb (claudin 15-like b)
- gcgra (glucagon receptor a)
- rbp4 (retinol binding protein 4, plasma)
- met (MET proto-oncogene, receptor tyrosine kinase)
- jak2a (Janus kinase 2a)
- ghrb (growth hormone receptor b)
- kcng4b (potassium voltage-gated channel modifier subfamily G member 4b)
- apoba (apolipoprotein Ba)
- osbpl2b (oxysterol binding protein-like 2b)
- rpl22l1 (ribosomal protein L22-like 1)
- sdc2 (syndecan 2)
- manf (mesencephalic astrocyte-derived neurotrophic factor)
- dio1 (iodothyronine deiodinase 1)
- tspan36 (tetraspanin 36)
- rangrf (RAN guanine nucleotide release factor)
